# SNU-81 (part 3 of 3)

Organism: Homo sapiens
Source: Harmonizome dataset COSMIC Cell Line Gene Mutation Profiles
Set type: cell line
Association: gene-cell line associations by mutation of gene in cell line
Measurement: gene mutation by data aggregation

cell line derived from large_intestine (Cancer Cell Line Encyclopedia)

Genes, continued:
CELA2B, MUC2, FILIP1L, HEG1, GATA6, RRBP1, IRS4, FNIP1, ATP10A, FAM117B, MYO1D, NUCKS1, NR5A2, RHOQ, TPR, ALDH3A2, COX7B2, ZNF252P, GPR37L1, TTC14, SYNE1, PRKCD, CEP112, LEPR, UBN2,
ROPN1L, HK2, DNAJC19, INCENP, SAXO6, ASTN1, CCR2, FER1L6, TOP2A, SOX13, TDG, CD96, MKI67, SIRT5, DENND1C, MIER3, ZNF729, TTN, NCOA2, ROCK2, TBCEL, ECE2, SPAG16, TUT4, ITGB1BP2,
IGDCC4, COL6A5, KDR, MTFR2, NRIP2, MEOX2, KDSR, PRSS12, OR10A6, SNAP91, MDFIC, CBFA2T2, THRB, TEKT2, GPLD1, ACSM4, LIMCH1, OR9K2, OR11H6, WNK4, IDH3G, NSA2, GRIK5, SLC12A2, PGBD4,
NLRC4, GRM7, NUDT11, UNC5B, NINJ2, ZNF182, C1QTNF9B, RPL24, SIRT1, DET1, LARGE1, AMIGO2, CDH11, ENOX1, ALX4, DNAJC13, MAN2A1, BBS9, PLCG1, NSD1, BIRC5, CEP128, NOBOX, LCA10, SUPT3H,
KCNIP1, TTC7A, DNAJA3, ACOT9, COL4A4, SAMD9, STMN4, ACOT12, PLA2G4D, GNPAT, PASD1, TUBA3E, SAG, TAF3, LAMB4, NRP2, VAC14, HMGXB3, MPHOSPH8, EGFLAM, TAFA5, SART3, ARHGEF12, GPR87, F10,
CNPPD1, HMGCR, SLITRK1, TMTC3, NOP2, DGKB, CCT5, PKD1L3, MGAT4A, CACNG2, USP54, PTPN4, RFTN2, SRSF5, CEP97, MMUT, ATP6V1H, XKR9, SCN4A, CDH13, TAF2, SLC12A1, FYN, INKA2, SMARCA4,
SOS2, KLF15, ZNF268, FUBP1, CHST9, FKBP14, GNL3, HENMT1, SLC38A9, LY75, LRGUK, ERGIC2, SPATA31D4, TCF23, ATP11A, LAX1, SPOP, ARC, CSNK1G1, TRPM4, PARVG, KNTC1, RET, SERPINB10, GNPDA2,
TENM2, ARSF, GJC1, PCDHGA7, SLC24A2, ACAN, DCLK2, CDH15, KRTAP5-1, DECR1, SIK2, CFAP251, SLC16A7, REEP5, HSPA4, PCDH7, HOOK3, FRMD3, CAV2, WDR7, GAD2, DEPDC5, KCNH3, CRTAC1, TUT1,
ERMP1, BAIAP2, IL4R, UBR4, OR4K2, FGB, NFKBIZ, TBCA, FCHO2, SUV39H1, GNAT1, RPGRIP1L, ZNF560, LRBA, SYPL2, RNASE9, TRPV1, CYP2F1, PUS7, GRID2, MRPL3, PIK3R1, BDNF, TET1, CASP14,
RCHY1, SLC35F4, ABCA2, ZNF471, ZSCAN9, ZNF492, PTK2B, IGF1, TLR8, CFHR1, CCDC157, KCTD3, ARHGAP12, PLEKHH3, IFIH1, ZNF596, RPE65, OR10J1, COQ7, GCNT2P1, UHRF2, GALNT15, COLQ, LHX2, TJP2,
AFF1, GSDME, PSMB10, FLRT2, NPAS4, PLPPR5, NLRP10, SAFB, TOP3B, MGAT4C, GUCY1A2, CNIH1, RETSAT, CTNS, VGF, PPP1R16B, PNPLA8, TGM4, SLC45A1, IL33, AQR, SPEN, RSPH4A, NSMAF, KIFAP3,
LYN, RDM1, ADGRV1, HPS5, NELL2, IL7R, PRR14L, IL36B, SNURF, B3GNT2, HRH1, TBC1D19, NFXL1, NT5C1B, GAP43, DZIP1, ELMO1, ST18, GMEB1, ADPGK, IDUA, ANKRD29, RASGRP3, VPS53, PGM2,
TRAK1, MAP1B, TTLL11, SYMPK, ZSWIM4, KLHL25, MLLT3, NAB2, G6PC3, FOXD4, ALG6, SLC7A13, TLE1, SHISA9, SBF1, SINHCAF, PRPF8, PHOX2B, CYP7B1, GOLGA4, PROCA1, RBP3, CA4, RASL12, ATF3,
DEPDC1, OR4A5, KANSL3, LRRC38, CNKSR2, ZNF782, FBXW7, TRIP4, FCN1, CYP2D6, RXFP1, SLC28A3, DMXL1, H3-7, FAM27E5, LEKR1, CLVS1, CHMP4B, GARIN5A, ZNF260, NTRK1, MS4A1, RAPGEF4, CCDC59, SLC9C2,
TEKT1, LAMA5, ELP1, PKD1L2, CCP110, EHD3, CGAS, ATIC, ZNF100, POTEG, WDR17, BBS12, ARID3C, OTULINL, RFXAP, OR6C74, SLC30A5, ZNF506, SLC9A4, SLC9B1, CCL3, ABHD17B, HOXC8, SLC46A2, SLAMF8,
UBR3, FAM186A, KRR1, RFFL, USP4, SLC12A4, NLRC5, BMAL2, AGBL4, CNOT9, KIF4A, DPP10, SMARCD1, PARP15, PCLO, CCDC87, XPO4, MYOD1, PLD2, BANK1, ZNF608, KIAA1614, LRRC49, DAB2, USP6NL,
HSD17B3, RRAGA, ZNF439, TWSG1, ANKRD24, ZNF649, MUC6, RIPK2, FAM111B, CAB39, TNFSF18, DNER, MS4A14, SPECC1L, GIMAP4, SHMT1, UBQLNL, ZNF788P, AR, MAT2B, CACNA1B, SIAH1, ZBTB20, CC2D2B, CHMP4A,
VRTN, SLITRK3, CR2, RASAL2, JAKMIP2, CDRT15L2, PRPS1, SSTR4, DENND4B, COL28A1, LRRC36, STK31, CD28, NUP188, SH3RF2, SALL1, EFEMP2, VWA3B, JSRP1, PKNOX1, CARD11, DYRK1A, OR5B17, SYPL1, CHD6,
NLRP11, TRIM49, FRMD7, TTC28, PPP3CB, ATG16L2, CFAP53, RANBP3L, FGF23, THAP9, SLC25A21, ORC3, PRAMEF1, CDH6, SESN3, PALLD, HMBOX1, AFP, OR1M1, ZMYM2, RNF213, EXOC6, SEMG2, EFCAB14, FMO1,
CCDC13, SLC30A10, CRISP3, EFNA5, BOLL, ERVW-1, ESS2, KRT72, RNF138, MEI1, RHAG, NCKAP5L, NME8, VWA5A, RXYLT1, PRR13, NLGN1, ADRA2B, N4BP2, FDPS, LRRC40, RBBP9, INTS1, ZMYM4, WDR49,
COL1A2, FGF14, BAZ2A, NARF, CCDC6, TRIM3, SUSD2, RGN, CYP4F12, KIDINS220, BRINP2, ADAMTS17, PCDHAC2, CAPN11, FNBP1, NFE2L2, DEDD, HELLS, USP13, ASCL1, PSMC6, NOL8, CR1, MTMR4, HRNR,
ZNF234, MYF6, ZNF317, ADAMTS4, TRMT10C, EPRS1, VNN1, DEPTOR, SAAL1, ENC1, FRMD4B, AZIN1, BACE2, ENPP4, RNF6, FAM43A, CPSF3, C9, PARP4, PLAAT3, MAST4, STAU1, IL17RD, CATSPERB, CABP2,
RHOT1, IL1RAPL1, FAM13C, MAGEA10, ZSCAN20, F2R, ADCY1, ADGRF5, SLC26A8, SRGAP3, SLCO1B3, PCDHA3, DYRK2, ANK1, MTNR1B, ZNF599, ZNF638, KRTAP3-2, ZNF304, CDH12, NDST3, GOLGA3, CRYBG2, SRP14, JAKMIP1,
FASTK, KRT32, ABCC9, CACNA1I, RECQL5, PLCD1, FKTN, LAPTM5, LARS1, TM9SF4, MYSM1, ZIK1, TJP1, PSME1, CTSW, BIRC6, ZNF679, SLC7A5, RNF216, IL17RB, FREM1, ZNF655, GSDMB, PATL1, ANP32B,
LRRC7, MOK, PCGF5, SEPSECS, KRT6A, DHRS11, TSPYL4, AFDN, PM20D1, TCP11L2, PCDHGA1, MRPL21, KCNH4, LPAR1, NOXO1, FRG1, EPHA7, RHBDL3, PRR21, TNIP3, AAGAB, CFAP52, CYB561A3, MYOT, CALB1,
MYH3, NCKAP5, HLA-C, NR3C2, SULT6B1, NLRP9, TGOLN2, KIRREL1, ABCC8, PRDM1, TUBGCP4, DYTN, MRO, USP32, ODF2L, TMEM45B, FLG2, SCN3A, TMEM115, CUX1, MLH1, SMCR8, TOB2, RIOX2, PCDHGA9,
SLC16A12, MAP7D2, OR10G2, GPR61, ANKRD20A4P, YWHAH, TSNAXIP1, ARHGAP25, SLC2A1, CYP4F2, PTPDC1, ENPP3, MED14, TEX13A, ATG9B, RSPO2, ZNF860, TDRD6, TRAF1, GRIN3B, CD72, CES5A, ADCY2, VCAN, OTULIN,
OR2F2, TP53, ZNF85, ADAMTS19, DCLK1, KCNJ2, RBM44, GPRC5D, NCSTN, ACTG2, ARSK, RNF169, ZKSCAN1, HOXD10, USP6, CYTH2, SLC24A5, NFAT5, OGFRL1, ZNF836, SDK2, ANKRD40, ZFAND3, GNRHR, HEATR5A,
LGALS9C, COL6A1, CHRNA3, PTPRG, OLA1, MRPL13, CAMKMT, SEZ6, MCTP1, CPAP, PFKFB2, VTI1A, CPQ, CCNYL3, FAM43B, ESR1, MAP6, OR2AP1, OR6C65, LCE1E, ADSS2, METAP1, CCAR2, CEP162, ZNF20,
WRN, DCHS2, KCTD19, STRAP, RINL, AGO4, PAPLN, TOGARAM1, TAS2R16, NCR3LG1, PRDM9, FBXO3, LMO4, ZFP42, COX7A1, NKX2-6, MSR1, SLC25A45, DSCAML1, MBD4, GALNT13, FRG1BP, PKHD1, PRSS21, FAM13A,
ROS1, PLSCR1, MFRP, TFPI2, TSSK2, BRDT, ASAP3, ZNF880, JMJD4, KCNB2, NEXN, MYH1, STATH, ERICH6B, MAP3K6, CDC16, SPTAN1, CSPG4, LTF, XRRA1, HGD, LRRIQ1, C6, CEP85L, PLEKHA2,
OR2D3, SH2D4A, CERKL, KRTAP1-1, CHST12, SCN3B, ZNF136, INF2, MAG, CAPSL, ZNF563, DLD, TRDN, RNF125, CARTPT, ZNF793, ANXA6, PARVB, DERA, MUC5B, SPIRE1, LSR, GFRAL, PCDHB2, PDE6A,
PBX4, RFC1, ZNF292, MGAM, ZNF664, PREPL, ZNF107, NDUFS3, NVL, SLC20A1, IFNA2, GPR83, MNS1, BLTP2, ZC3H14, RPTN, ARL6, DCHS1, FCRL1, KCNMB1, ARFGAP3, GPC3, TEAD1, DCC, TBX18,
PGM1, ADAM12, APOBEC3H, CCNG1, CEP170, GRIK3, LSP1, DDX46, L1TD1, RARB, P2RX3, LRRC4C, BMP10, MDGA2, PLXNA4, DAB1, TNN, SLC13A3, MAP7D3, FAT3, ARHGAP39, TECRL, TRIM61, SLU7, PCDHGA3,
RTN4IP1, LRRC8B, ZNF565, HACD1, CHD8, PBLD, STK24, CYP3A5, INPP5F, MBNL2, RBMXL3, PIGM, PTPRM, BUB1, ITGAD, CDH7, LRRC52, EEF1DP1, TELO2, DCAF13, TBXAS1, TRPM3, IGSF8, PALS2, IL4,
PPP1R15B, CLCA4, SYNE2, FIGN, ITGBL1, CAMTA1, USP44, P3H3, CPNE6, RABGAP1, THAP10, HTR3B, SCN10A, SCAF11, NUP58, BTD, TRANK1, ABCC11, GPR183, MAP3K19, F12, KIAA1143, ST8SIA3, OSTC, GABRG2,
CYFIP2, DLX5, HIP1, ALDH3B2, NFASC, TRAF3IP3, MAP1A, CHRFAM7A, MYMK, ZNF177, KMT2A, EVPL, KIF1B, NXPH2, OR2AG1, ASTN2, ZNF460, PTPN22, ZNF442, DUOXA1, TMEM50A, DTWD1, OR1L4, WASF3, GATAD2B,
IL24, OCLN, TMEM217, DYNC2H1, CYB5D2, KCNN3, SERAC1, ADCK1, APBB1, TNRC6A, GLYR1, IREB2, SLITRK6, MAST2, EYA1, APOD, AP1G1, ARHGAP11A, IL4I1, PALS1, ADAMTS20, EEF1G, ALDH9A1, PCDHB16, ZNF28,
CTSH, ETV6, SOCS5, PHRF1, SRPK1, FOXS1, PGC, UBXN10, SPIDR, NAV3, ARID1A, STXBP2, ZBTB47, TAL2, METTL2A, GXYLT1, RBAK, AKAP9, TRMT1L, ARID4A, MYBPHL, PCDHB14, CENPU, CREB3L2, ADAMTS18,
LGALS12, WDR87, IGF2-AS, IFT70B, PAPPA, MIPOL1, MMP9, CNOT4, BAG3, ARHGAP44, PTGFR, CHPF2, ZBTB32, UMODL1, OPA1, DNAJC12, ABCG2, FBXW10, PLAA, GIGYF2, TNS1, PRPF40B, TUBGCP5, GCNT4, STK26,
FIP1L1, ERCC5, HOXC10, CHD9, FRMPD3, AK9, ADH4, XPO7, OR4C5, ISCA1, PDE5A, ANKRD62, TRIM39, BCCIP, DNASE2B, SYT6, OR1J1, ATP5F1C, RAPGEF5, ERV3-1, TACR3, FAM234B, ASH1L, GLCE, OSBPL9,
TOM1L2, DSG3, B4GALNT2, ANKRD53, VAX1, PAXBP1, ZNF461, HMG20A, KLHL23, BCO1, EFR3A, UGGT2, MYCBPAP, HDAC9, RARS2, ODAD1, KYNU, IFI44L, OR52E4, EZR, GSPT1, BTBD16, SLC7A2, CUL3, ZNF714,
MMP20, KCNK2, GLMN, MIOS, TGFBRAP1, ZFP2, SCN5A, CFAP91, STK33, IGSF10, CAMK4, TAT, CD320, RPUSD3, PCCA, SLF1, LIPJ, PAF1, TULP4, OR10G3, DLEC1, DERL1, OR1S1, ECHS1, SIN3A,
ARSI, COLEC12, HCFC2, KLHL8, ZFYVE1, HEXIM2, NSMCE2, TECTA, DHX32, MCM8, CCNT2, POLG2, PSG2, OR1D5, PHGDH, A1CF, OR2D2, XPC, EXD2, PHTF2, UBE4B, SYNGAP1, TNNT2, RIMS2, CNOT6L,
RFPL4A, UBE2U, ATF7IP2, GPR160, BIN2, LPA, SAA4, LRRD1, ATAD2B, IFT46, XKR6, CAMK1G, RDH8, ATG4C, ESYT2, PAPOLA, RPF1, DCTD, PCDHGA8, GIPR, CATSPERG, PDE4DIP, SAMSN1, RFX3, CALCRL,
CTSC, OR2B2, ZNF518A, GEMIN5, ALKBH1, PPP1R9A, DMP1, FBXL13, ZNF891, GOLGB1, CABYR, PON3, CDK5RAP2, CCDC125, ZNF365, EPHX4, MYO10, ZNF607, KHNYN, IWS1, SI, PTGIR, SLC13A2, MYH15, CACNB4,
FREM3, SLC6A5, FRAS1, PDZRN4, ZNF532, ANGPTL5, PCSK1, SNED1, CHMP7, SLC25A42, ADGRL4, HTR2A, GPR137C, TAAR1, TTLL5, OR13C4, FAM50B, KCNK18, CLN5, EML1, KDM7A, PLEKHH1, CHRM2, BMPR1B, MIER2,
ACTR6, REG3G, BRD1, DCAF6, NCOA6, GPR176, DSEL, FAM47E, ZFP37, RBM43, PRKN, OR10C1, EFR3B, CNTRL, GPR151, IHO1, MOV10L1, VPS13B, PPM1E, UBR2, BCL7B, GLRA2, ATRN, CDH19, TP53BP1,
PNN, POLQ, PLEKHS1, TRIM5, ENO4, ZNF622, DLGAP4, NPAS3, PRMT1, RSRC1, GPD1, SBNO1, DNAH1, LBP, LATS2, CD5L, MANSC4, CALHM4, VEPH1, OR2M3, OC90, IRAG2, SYT7, EEF1A1, HMX2,
CCDC39, COPA, NINL, TNRC6C, ARHGEF17, BRSK1, IL5RA, STON1, TAF7L, THSD7A, TRIP11, FMNL1, CNTN3, RGS12, ATP8B4, DDX39A, ATAD2, CDYL2, ITLN2, SH3YL1, STOM, TEX9, ZMIZ1, GLRX5, RND3,
RIPOR2, PPP6R3, TOPORS, SORBS1, ZNF14, CYGB, SGO2, TBC1D10B, MUC13, ZNF253, LIPC, KCTD9, DYNC1H1, EFL1, MTMR3, ERCC6, LRP1, FPGT, GPR161, ISM2, FHOD3, WDR5B, IQCF1, SLC4A9, STARD7,
ACTR10, OR2M4, FRS3, FANCD2, NELFA, SUPT5H, RIOK1, GKN2, SORT1, KPNA3, OFD1, UPF2, KRIT1, IL9, PDCL2, TRAF2, VWDE, RUNDC1, MCF2, ZNF454, LILRB1, REXO2, SAMD15, TGFBR3, ANK2,
SPEM1, PLEKHB2, SLC14A1, ERO1B, NEK2, TMC3, RNFT2, SLC10A5, USP34, INPP5B, TSPAN5, UBN1, AKAP11, CCDC144CP, FZD3, LMOD1, BBS10, MCF2L, ATP11B, MYH11, JCAD, GRIP2, ZNF641, ZNF615, ZNF737,
GAN, MYO7A, SMC6, BEND6, NKG7, GH2, FFAR2, OR4C12, CELF6, KCNH2, ACAP2, SLFN5, OLFM4, ADCY10, CDKL2, ZNF700, YAP1, PCDHA8, THAP1, UNC13A, ZNF17, WDR93, CLTCL1, TESPA1, ZNF534,
CASP8, ZDHHC21, BPTF, EEFSEC, PDCD2, COQ2, AKAP3, GOLGA6C, NCBP1, CDC25B, TMEM131L, CD22, GNAZ, KLK2, SLC43A3, TPSG1, DDB1, SPINK5, WEE2, MYL10, SCAF4, OR5T1, ANXA5, AOC2, ALDH1L1,
MYO1G, IL36R, PSG8, PCNX3, ZNF772, ZNF716, UBA2, A2M, RTN1, FCGBP, TYMP, RAB6A, ALPK1, COLEC11, GLOD5, NEDD4, GALNT16, HSD3B2, RBBP8, PAG1, TMEM14B, BST1, DBX2, CMYA5, MAP7,
SSR1, CFAP65, DHRS7C, EIF2A, RIBC2, OR5M3, AFG3L2, CP, VBP1, UTP3, RGPD3, THOC7, CASS4, COL26A1, PLEK, TARS2, UBAP1, FLT1, BLID, SLC16A5, PCDHGA12, PISD, CLEC18B, GUSB, ALG1,
LYST, RSAD2, SCCPDH, FAT2, STX10, GCLM, ZNF518B, MYO3A, DGKE, RGS22, GBX1, TBCCD1, INSC, CYB5R4, SGIP1, OR3A1, OR8K3, ASXL1, ATP1B2, RAP1GAP2, EHD2, ZNF572, AP2A1, CSGALNACT1, NCAPG,
ZMYND8, BMP15, CD36, KDM6A, DRG2, CPN2, STX7, MAST1, ABCF3, SPHKAP, LRRC39, ADAMTSL1, CLEC12A, HADHB, GFRA1, EEF2K, RFX4, NTRK3, CRBN, ADGRB3, LAMC3, CDK3, CTCFL, ANKRD12, SUCLA2,
PICALM, BMX, ARSJ, CD1B, AXL, METTL16, KMO, XIAP, EXT1, ZBTB2, IFT57, VSIG2, OR6C6, CNRIP1, SH2D4B, ZNF763, BTC, GABPB2, WHR1, TMEM59, CAMK1, ZNF652, P4HB, TFIP11, LAP3,
ZNF334, C4BPA, GRM5, ZFYVE16, ZNF547, TRMT6, FRG2C, IMPG1, REV3L, ADAM19, ESRP1, MYH7, COL8A1, PIGF, GALNT2, PARP8, WNK1, HMGCLL1, OR4K1, THBS4, COG1, CDK1, GPR39, UTRN, ACTR8,
PSMD12, OVGP1, CNBD1, ARHGAP15, P2RY12, CHML, KCNT2, ETAA1, GAD1, MAP3K4, DKK4, ARMC10, CADM1, LHCGR, MASP1, LATS1, MINDY4, ATP6V0E2, MSH6, NDST4, PTGR1, NALF1, DCAF5, PDILT, ATM,
KLHDC8B, MYO1B, FXR1, MEP1A, TRPM1, PIGN, PDZK1IP1, ALX3, RFX7, CHIC2, ZNF75A, PMPCA, UCP3, AKNAD1, EFHC1, EYA4, ATP5MC2, TRMT13, TERF2, POLE, ABL2, DGKH, FMN1, CLGN, ATP2B4,
LYG2, PKN1, KCNK13, SDCCAG8, IL13RA1, ITFG2, APLP2, CYP2E1, RAB27B, TTLL7, C2CD5, PIK3C2A, PSMD5, IRF4, KAT6B, VTCN1, VSX2, PEAK1, HEPACAM2, RAB11A, OR5T3, SKP2, ASIC2, KDM5A, CTIF,
RBM46, GJB5, SOS1, PPIG, POT1, AOX1, SLFN11, KCNK4, TBPL1, CASK, OR1Q1, MFSD6, SFI1, WWC2, MANEA, ANKHD1-EIF4EBP3, PAPPA2, LCE3E, CORIN, MDM2, WNK2, USP24, ITSN2, RASA2, KERA,
USP28, KCNS2, CNKSR3, ATP6V1G3, TANK, VWA3A, CYB5A, KNDC1, TRPM2, CREG2, GRIA4, AHNAK, SPEF2, CRP, CEP350, HJURP, ARHGAP20, HAUS4, FAT1, OR51M1, PLEKHN1, POLR2K, OR4L1, KIAA1549, SPRY1,
ANKRD13C, UTP20, IGSF1, ELOVL3, FAM124A, SEPTIN9, ADAD2, PDIA2, SNTG2, KMT5B, STEAP4, CTSD, TENM1, TEX10, SORBS2, DDX5, INHBC, POLR1B, ABCA12, COBL, CHUK, SLC9A3, ELAVL4, PPP1R21, ZNF676,
TMEM87B, NDUFA11, SLC51B, UGT2B15, ZNF473, CHID1, DOCK5, TEAD4, BLM, PPP4R2, ZNF135, ARID2, CYP3A7, ETS1, GJD4, RBM25, PTPN12, BCL2L13, INTS6, SLC4A8, USF3, OR4A47, CHST15, LGI1, ACIN1,
ANKRD34A, ZFP28, ZNF675, RP1, SIPA1L1, TTLL4, HMX3, LCLAT1, OTOA, CTNND2, ARHGEF33, FUBP3, DAAM1, SRP54, VPS13A, SULT1C4, CFAP184, MYO3B, OSBPL7, WIPF3, MRPS10, CEP135, INHBE, EIF3E, TSHR,
RYR1, RMDN3, PDGFRL, NDC80, GCNT2, PGBD2, YTHDF3, C4A, AMN1, CFAP70, ZNF644, TOP2B, IL1RAP, TTC39B, CYB5R2, OBSL1, MROH2B, LRIT3, RNF17, PGA5, NPR1, NALCN, HNRNPK, RMDN2, DPT,
MX1, INPP5A, GNPTAB, SLC16A1, BRWD1, LMBRD1, CLEC2D, GLUD1, PSMC1, PROKR1, OBSCN, ANOS1, MAPT, PHKB, CAND2, NANOG, SMARCAD1, TFPI, SH3GL3, IQCN, COL5A2, ASPSCR1, KLHDC10, TNIP2, NCAPG2,
CLSPN, ZNF16, ALG9, TRIM40, EI24, DPEP3, NFKB1, NPHS2, HHLA1, BPGM, TNNI3K, MRPS17, RAB2A, MARK1, COLEC10, CCDC141, DCST1, GPR156, ATP12A, NELFB, BRCA1, SPATA9, TRMT2B, OR5K1, STRN3,
MAP2K4, JARID2, SMAD2, WDR33, KLK4, NNT, LALBA, CGB2, ADGRE4P, AMHR2, FMOD, ADAD1, FAM8A1, SHCBP1, ZNF879, REST, PTHLH, HHAT, SEZ6L2, COL4A3, TBCD, TDRD9, RGS9, TENT5C, CHD3,
SF3A3, CRLF3, DACT3, ANKRD17, GPS1, SSX1, VMA12, ANKIB1, C1QTNF9, SH2D3A, ZNF780A, MAGI2, PRDM16, SLC48A1, MS4A10, PRICKLE2, TRIOBP, MAPK7, ANK3, PHOSPHO2, EIF4G2, TCP10L2, IDI1, CIRSR, KCNAB2,
PIK3AP1, SCN11A, PADI3, CENPK, POTEI, MYO5A, IFT122, HDC, CCDC7, NRXN2, GIMAP7, DNAH3, PTK2, DUSP22, PANX2, TRPV4, GABRG1, SLC26A1, EGF, MARCHF4, MAVS, SLC17A1, SFXN4, CREM, ARHGAP32,
FRMPD1, BCO2, CD3E, ZNF658, CARD6, MMP1, MIS18BP1, EP300, CLK4, KCNA7, EFHB, PSMB11, EVA1A, ITPR2, MMP2, ACAP1, IL22RA2, CECR2, ULBP3, GPATCH1, PHLDB2, CREBBP, HEATR1, MATCAP1, SLC2A9,
ABI3BP, ZNF583, MARK3, ODAD2, TBC1D21, CLCN3, PTBP2, CNOT12, KAT7, CILP, SEMG1, ITGAM, HMGXB4, FEZ1, BCL11A, PCDHA1, ZNF699, PCDHGA5, KLHL27, HSPA14, TEKT3, TRAPPC12, PMPCB, HEATR5B, DOCK3,
F9, SLC13A1, ITGB7, MUCL3, ZBTB38, BANP, RELCH, RNMT, OLIG3, ITGAL, PON2, FMO2, USP29, POMT2, YME1L1, COL11A2, GFM1, EYS, MED12L, NMT2, MYH13, MACF1, ZPR1, SLC17A3, OTUD4,
TFAM, MPZL3, FAM227A, PYROXD1, UGT3A1, ABCA5, GLI3, ZNF527, TJAP1, SCRN1, TECPR2, HEPACAM, GOLGA6D, SGCZ, RAB3GAP1, TDH, HLA-DMB, FERMT2, GDPD4, DRC7, UBE3B, ZNF445, HSF2BP, TXNRD3, SMC4,
CNBP, ABCA8, CNTN6, AMPD3, CFHR5, ZNF470, ZNF283, EDA2R, CHRNB4, LRFN1, LRRC27, CD84, IL17RE, KLHDC2, ENDOV, RAD18, SPATA31F1, CTTNBP2, RANBP2, NIPAL2, ZNF677, PLRG1, IL1B, TBX4, FAU,
COQ8B, IGFN1, DISP1, GCA, VWF, GLYAT, LIN9, ZC3H18, MAS1L, OR5W2, RAD21L1, MUC21, CPS1, TXNRD1, PTCHD4, LIG4, WDFY3, ZCCHC14, HCN4, NDRG2, RBL2, ZNF502, KRT2, PSMA2, TIPIN,
LCP1, TUBGCP6, AMPD1, PCDH9, COBLL1, TTI1, ZNF497, MYOM3, ATP6V0A4, SPOCK2, CABS1, B3GNT9, PCDH17, PPT2, FAHD1, XDH, VILL, HERC1, AKAP6, RBM12B, ZNF529, NXN, TEX11, RPL3L, TMEM116,
CCN4, STAT3, HACL2, FA2H, PBRM1, MITF, ACOX2, ZNF26, TBX2, AARS1, ATP10D, MRPL23, FAM86B2, CRTAM, CDON, ZNF512, SF3A1, CKAP5, MCOLN3, PRDM13, DRAM2, UNC5C, SYDE2, ZNF197, VWA1,
GJA3, GORASP2, ERN1, PSMB5, TSPAN4, KLHL32, ACD, TMEM59L, ABHD3, CSPG5, PDZD2, HEATR4, EPG5, PRKCQ, OR52N2, ZNF789, PTCRA, PPP1R13B, PDE1C, TIGD6
